Set: 12384550-Table3
Species: Homo sapiens
Database: Harmonizome dataset GeneSigDB Published Gene Signatures
Study: PMID:12384550
Link: http://genesigdb.org/genesigdb/signaturedetail.jsp?signatureId=12384550-Table3
Set type: PubMedID
Association: gene-PubMedID associations by PubMedID of publication reporting gene signature
Measurement: association by data aggregation

Genes (30):
ANXA4, CALD1, CASP3, CAST, CD48, CDKN2B, CXCL10, DUSP1, DUSP6, EDN1, F3, FN1, HNRNPA1, IRF7, ITPKB, LDHB, LIMS1, MYO1B, OAS1, PHGDH, PLS3, POSTN, PRB1, PRMT1, RB1,
ROCK1, RSAD2, SLC16A1, TPM1, VLDLR
